# glutamate-gated calcium ion channel activity

Organism: Danio rerio
Source: Gene Ontology annotations
Aspect: molecular function
Evidence codes: ISS sequence or structural similarity

Enables the transmembrane transfer of a calcium ion by a channel that opens when glutamate has been bound by the channel complex or one of its constituent parts.

Genes annotated directly (1):
- grik2 (glutamate ionotropic receptor kainate type subunit 2): enables, ISS

Identifier: GO:0022849
Parent terms: is a glutamate-gated receptor activity; is a ligand-gated calcium channel activity
